# Hoxa11 (homeobox A11)

Organism: Mus musculus
Source: TFLink, small- and large-scale evidence

Targets (73):
Srsf7, Poc1b, Cby1, Palb2, Mis18a, Uqcrc1, Ints2, Polr2i, Cog6, Atp5mg, Rapgef6, Gpr19, Gmcl1, Opa1, Sdf4, Mettl22, Borcs8, Hoxc6, Rfxank, Myod1, Armc6, Txnl4a, Leng8, Rsl24d1, Cct5,
Pkia, Ndrg3, Naa12, Zfp64, Psma2, Trim23, Mrpl32, Tmem109, Zc3h8, Klhdc3, Mri1, Gabrb1, Mea1, Trappc13, Lig4, B3galt6, Ncan, Snrnp70, Abhd13, Rab3gap2, Rab14, Ranbp3, Ctsl, Atpsckmt, Sugp2,
Dhx34, Actr3, Mrpl9, Ftl1, Zfp300, Vapb, Zfp236, Stra6l, Polh, Xpo5, Fam227a, Capn6, Tbcb, Dctn5, Atad2, Ssbp3, Polr2a, Hoxd9, Ttc39d, Yipf2, Ubr4, Nup50, Tex14
